Gene set: adenylyltransferase activity (GO:0070566)
Species: Caenorhabditis elegans
Database: WormEnrichr library GO Molecular Function AutoRIF Predicted zscore
Set type: genes predicted for the term from their co-expression with genes already linked to it

Genes (200):
parp-1, cdc-25.1, T21B10.3, R04D3.3, egg-1, cyp-31A2, sep-1, gfat-1, D1044.6, nos-3, Y43E12A.3, gfat-2, H05L14.2, wdr-5.3, memi-1, hpo-40, daz-1, acly-2, xpf-1, gln-5, kin-4, puf-3, Y54G11A.1, pqn-20, usip-1,
puf-10, snpc-1.2, npp-7, Y53C12A.11, puf-8, R119.1, car-1, slmp-1, oma-2, T01C3.3, F31F6.3, egg-2, K12D12.5, W04A8.6, lin-36, plk-3, F56C9.6, msh-6, cdc-48.1, acs-13, dgtr-1, cbd-1, chl-1, trcs-2, sumv-1,
acs-4, Y41D4B.4, cul-3, perm-1, dagl-2, F43D2.2, pgap-1, par-3, ubxn-6, Y56A3A.16, dna-2, plk-2, F45F2.10, Y57A10A.31, ifet-1, cpb-1, chs-1, T23H2.3, F56C9.10, egg-4, F19B10.5, wee-1.3, elli-1, mre-11, rnp-8,
C27D9.1, memi-3, maco-1, cept-2, slfl-5, F41H10.3, Y65A5A.2, Y73B3A.1, marc-3, hrde-1, cpg-1, T07C4.3, glp-1, egg-5, F55A11.7, rcor-1, maph-1.2, pold-1, rga-3, zif-1, zipt-7.1, cec-10, F31F6.1, gld-3, H04D03.2,
nemp-1, oops-1, gld-4, B0432.8, cgh-1, ntl-2.2, zwl-1, mip-2, xnd-1, sqv-1, mrp-4, such-1, sel-5, ima-2, cpar-1, kca-1, nefr-1, uba-1, F13B12.6, ubxn-3, memi-2, F33E11.3, mrp-7, puf-11, K09E3.7,
tbc-2, larp-5, tcc-1, glh-2, mex-5, T19B4.5, ptc-1, dock-11, meg-1, Y59A8B.21, cpg-3, pod-1, nos-1, gldi-5, egg-6, cyld-1, bath-40, pygl-1, R07B7.2, C10G11.6, gls-1, cey-2, mex-1, ufd-3, rpn-1,
T24D1.3, gyg-2, K11H3.8, M106.2, W06B4.1, tbc-20, lin-41, C06A1.4, apx-1, F54E12.2, cye-1, sqv-5, puf-5, T10C6.7, C01F1.6, ife-3, hcp-1, mcm-2, pup-2, gla-3, ect-2, deps-1, F31F6.2, wago-4, wago-1,
mip-1, C50E3.5, ced-3, lotr-1, pipp-4P, gld-1, npp-14, samp-1, efa-6, athp-1, rme-2, npp-9, zyg-9, cey-3, rskn-1, usp-4, egg-3, par-4, cpg-2, orc-1, C14B1.7, K11H3.4, cpb-3, ztf-20, inpp-4B
